Relations of Homo sapiens CENPM in curated interaction databases, through Pathway Commons

CENPM interacts with AIDA (BioGRID) [PMID 33961781]; AK4 (BioGRID) [PMID 33961781]; APOO (BioGRID) [PMID 33961781]; ARRB2 (BioGRID) [PMID 26186194]; BPHL (BioGRID) [PMID 33961781]; C1orf21 (BioGRID) [PMID 33961781]; CCNY (BioGRID) [PMID 33961781]; CCNYL1 (BioGRID) [PMID 33961781]; CENPA (BioGRID) [PMID 15009096, 16622419]; CENPC (BioGRID) [PMID 16622419]; CENPH (IntAct/BioGRID) [PMID 24981860, 33961781, 35271311]; CENPI (BioGRID) [PMID 16622419, 24981860, 35271311]; CENPK (BioGRID) [PMID 16622419, 24981860, 35271311]; CENPL (BioGRID) [PMID 16622419, 24981860]; CENPN (BioGRID) [PMID 16622419, 24981860]; CENPO (IntAct/BioGRID) [PMID 16622419, 26496610]; CENPP (BioGRID) [PMID 16622419]; CENPQ (IntAct/BioGRID) [PMID 16622419, 24981860, 26496610]; CENPS (BioGRID) [PMID 25775162]; CENPT (BioGRID) [PMID 16622419]; CENPU (IntAct/BioGRID) [PMID 16622419, 24981860, 26496610]; CISD2 (BioGRID) [PMID 33961781]; COASY (BioGRID) [PMID 33961781]; CTDSP1 (BioGRID) [PMID 33961781]; CTNNBL1 (BioGRID) [PMID 33961781].
CENPM interacts with CYB5R3 (BioGRID) [PMID 33961781]; CYRIB (BioGRID) [PMID 33961781]; DNM1L (BioGRID) [PMID 33961781]; DOK2 (IntAct/BioGRID) [PMID 26186194, 28514442]; EFHD2 (BioGRID) [PMID 33961781]; EFR3B (BioGRID) [PMID 33961781]; FARSB (BioGRID) [PMID 33961781]; FLYWCH2 (BioGRID) [PMID 33961781]; GAMT (BioGRID) [PMID 33961781]; GAP43 (BioGRID) [PMID 33961781]; GNAZ (BioGRID) [PMID 33961781]; GNE (BioGRID) [PMID 33961781]; GNG7 (BioGRID) [PMID 33961781]; GSTK1 (BioGRID) [PMID 33961781]; H3C1 (BioGRID) [PMID 25775162]; H3C10 (BioGRID) [PMID 25775162]; H3C11 (BioGRID) [PMID 25775162]; H3C12 (BioGRID) [PMID 25775162]; H3C2 (BioGRID) [PMID 25775162]; H3C3 (BioGRID) [PMID 25775162]; H3C4 (BioGRID) [PMID 25775162]; H3C6 (BioGRID) [PMID 25775162]; H3C7 (BioGRID) [PMID 25775162]; H3C8 (BioGRID) [PMID 25775162]; HIBCH (BioGRID) [PMID 33961781].
CENPM interacts with HRAS (BioGRID) [PMID 33961781]; HTRA2 (IntAct/BioGRID) [PMID 31617661]; INPP5A (BioGRID) [PMID 33961781]; LETM1 (BioGRID) [PMID 33961781]; MCTS1 (BioGRID) [PMID 33961781]; MICAL1 (BioGRID) [PMID 33961781]; MKI67 (IntAct/BioGRID) [PMID 26949251]; MVB12A (BioGRID) [PMID 33961781]; NAA25 (BioGRID) [PMID 33961781]; NAA50 (BioGRID) [PMID 33961781]; NARS1 (BioGRID) [PMID 33961781]; NDUFB5 (BioGRID) [PMID 33961781]; NELFB (BioGRID) [PMID 33961781]; NRAS (BioGRID) [PMID 33961781]; NRN1 (BioGRID) [PMID 33961781]; OBSL1 (BioGRID) [PMID 31343991]; OXLD1 (IntAct/BioGRID) [PMID 28514442]; PALM (BioGRID) [PMID 33961781]; PALS2 (BioGRID) [PMID 33961781]; PCP2 (IntAct/BioGRID) [PMID 28514442]; PDCD10 (BioGRID) [PMID 33961781]; PDXP (BioGRID) [PMID 33961781]; PLPBP (BioGRID) [PMID 33961781]; PRXL2A (BioGRID) [PMID 33961781]; QKI (BioGRID) [PMID 33961781].
CENPM interacts with RAB5A (BioGRID) [PMID 33961781]; RAB5B (BioGRID) [PMID 33961781]; RAB8A (BioGRID) [PMID 33961781]; RALB (BioGRID) [PMID 33961781]; RAP1A (BioGRID) [PMID 33961781]; RAP1B (BioGRID) [PMID 33961781]; RBM12 (BioGRID) [PMID 33961781]; RECQL (BioGRID) [PMID 33961781]; RHOA (BioGRID) [PMID 33961781]; RMDN1 (BioGRID) [PMID 33961781]; RPRD1A (BioGRID) [PMID 33961781]; RPRD1B (BioGRID) [PMID 33961781]; S100A13 (BioGRID) [PMID 33961781]; SAR1B (BioGRID) [PMID 33961781]; SF3A1 (BioGRID) [PMID 33961781]; SNF8 (BioGRID) [PMID 33961781]; SNX3 (BioGRID) [PMID 33961781]; SRC (BioGRID) [PMID 33961781]; STX4 (BioGRID) [PMID 33961781]; STX8 (BioGRID) [PMID 33961781]; STXBP2 (BioGRID) [PMID 33961781]; TBCE (BioGRID) [PMID 33961781]; TKFC (BioGRID) [PMID 33961781]; TMT1A (BioGRID) [PMID 33961781]; TOMM34 (BioGRID) [PMID 33961781].
CENPM interacts with TTC7B (BioGRID) [PMID 33961781]; UBTD1 (BioGRID) [PMID 33961781]; VAMP2 (BioGRID) [PMID 33961781]; VAMP3 (BioGRID) [PMID 33961781]; VPS25 (BioGRID) [PMID 33961781]; VPS35 (BioGRID) [PMID 33961781]; VPS36 (BioGRID) [PMID 33961781]; YES1 (BioGRID) [PMID 33961781]; YKT6 (BioGRID) [PMID 33961781]; ZMPSTE24 (BioGRID) [PMID 33961781].
CENPM is in a complex with BMI1 (CORUM) [PMID 15009096]; CBX3 (CORUM) [PMID 15009096]; CBX8 (CORUM) [PMID 15009096]; CENPA (CORUM) [PMID 15009096]; CENPB (CORUM) [PMID 15009096]; CENPC (IntAct/CORUM) [PMID 14681455, 15009096, 16622419, 18007590, 18097444, 36085283]; CENPH (IntAct/CORUM) [PMID 14681455, 15009096, 16622419, 16622420, 18007590, 18097444 and 1 more]; CENPI (IntAct/CORUM) [PMID 14681455, 15009096, 16622420, 18007590, 18097444, 36085283]; CENPK (IntAct/CORUM) [PMID 14681455, 15009096, 16622419, 16622420, 18007590, 18097444 and 1 more]; CENPL (IntAct/CORUM) [PMID 14681455, 15009096, 16622419, 16622420, 18007590, 18097444 and 1 more]; CENPN (IntAct/CORUM) [PMID 14681455, 16622419, 16622420, 18007590, 18097444, 36085283]; CENPO (IntAct/CORUM) [PMID 14681455, 15009096, 16622419, 16622420, 18007590, 18097444 and 1 more]; CENPP (IntAct/CORUM) [PMID 14681455, 16622419, 16622420, 18007590, 18097444, 36085283]; CENPQ (IntAct/CORUM) [PMID 14681455, 16622419, 16622420, 18007590, 18097444, 36085283]; CENPS (IntAct/CORUM) [PMID 14681455, 16622419, 18007590, 18097444, 36085283]; CENPT (IntAct/CORUM) [PMID 14681455, 16622419, 18007590, 18097444, 36085283]; CENPU (IntAct/CORUM) [PMID 14681455, 15009096, 16622419, 16622420, 18007590, 18097444 and 1 more]; CENPW (IntAct) [PMID 14681455, 18007590, 18097444, 36085283]; CENPX (IntAct) [PMID 14681455, 18007590, 18097444, 36085283]; COBLL1 (CORUM) [PMID 15009096]; CUL4A (CORUM) [PMID 15009096]; DDB1 (CORUM) [PMID 15009096]; DHX38 (CORUM) [PMID 15009096]; FBL (CORUM) [PMID 15009096]; HSPA5 (CORUM) [PMID 15009096].
CENPM is in a complex with HSPA8 (CORUM) [PMID 15009096]; ITGB3BP (IntAct/CORUM) [PMID 14681455, 16622419, 16622420, 18007590, 18097444, 36085283]; KIF23 (CORUM) [PMID 15009096]; NUP93 (CORUM) [PMID 15009096]; PLPPR3 (CORUM) [PMID 15009096]; RACGAP1 (CORUM) [PMID 15009096]; RING1 (CORUM) [PMID 15009096]; RNF2 (CORUM) [PMID 15009096]; RSF1 (CORUM) [PMID 15009096]; SHCBP1 (CORUM) [PMID 15009096]; SMARCA5 (CORUM) [PMID 15009096]; SRRT (CORUM) [PMID 15009096]; SSRP1 (CORUM) [PMID 15009096]; SUPT16H (CORUM) [PMID 15009096]; VIRMA (CORUM) [PMID 15009096]; WDR11 (CORUM) [PMID 15009096]; WTAP (CORUM) [PMID 15009096]; ZC3H13 (CORUM) [PMID 15009096]; ZFP91 (CORUM) [PMID 15009096].